Organism: Homo sapiens
Source: CellMarker 2.0
Tissue: Colorectum
Condition: Colorectal Cancer

Marker genes (8):
- GZMA (granzyme A): experiment (PMID 35241110)
- NKG7 (natural killer cell granule protein 7): experiment (PMID 35241110)
- GZMB (granzyme B): experiment (PMID 35241110)
- CCL3 (C-C motif chemokine ligand 3): experiment (PMID 35241110)
- CST7 (cystatin F): experiment (PMID 35241110)
- IFNG (interferon gamma): experiment (PMID 35241110)
- PRF1 (perforin 1): experiment (PMID 35241110)
- CCL4 (C-C motif chemokine ligand 4): experiment (PMID 35241110)

Cell type: Cytotoxic T cell, Colorectum, Colorectal Cancer
Cell Ontology: CL:0000910
Papers: Single-cell and spatially resolved analysis uncovers cell heterogeneity of breast cancer. Journal of hematology & oncology 2022 (PMID 35241110)
